Organism: Sus scrofa
Source: Gene Ontology annotations
Aspect: molecular function
Evidence codes: EXP inferred from experiment; IBA biological aspect of ancestor; IDA direct assay; IEA electronic annotation

Genes annotated directly (1):
- FTCD: enables, IDA PMID:2572277; EXP PMID:7901203; IEA; IBA

GO term: glutamate formimidoyltransferase activity
Catalysis of the reaction: 5-formimidoyltetrahydrofolate + L-glutamate = tetrahydrofolate + N-formimidoyl-L-glutamate.
Identifier: GO:0030409
Synonyms: glutamate formiminotransferase activity
Parent terms: is a hydroxymethyl-, formyl- and related transferase activity
